# urokinase plasminogen activator signaling pathway

Organism: Canis lupus familiaris
Source: Gene Ontology annotations
Aspect: biological process
Evidence codes: IEA electronic annotation

The series of molecular signals initiated by urokinase plasminogen activator binding to its receptor on the surface of a target cell, and ending with the regulation of a downstream cellular process, e.g. transcription.

Genes annotated directly (1):
- SLURP1 (secreted LY6/PLAUR domain containing 1): involved in, IEA

Identifier: GO:0038195
Synonyms: uPA signaling pathway
Parent terms: is a cell surface receptor signaling pathway
